Post-Golgi Vesicle-Mediated Transport (GO:0006892)
Homo sapiens, Enrichr library GO Biological Process 2026

Set type: genes annotated to a Gene Ontology biological process
Resource: http://www.geneontology.org/

Genes (44):
AP4M1 ARFGEF2 ARL3 CCDC22 CCDC93 COMMD1 DNM2 EXOC1 EXOC2 EXOC4 EXOC5 EXOC6 EXOC6B EXOC8 GBF1 GGA1 GGA2 GGA3 GOLGA7 GOPC LLGL1 LLGL2 MYO1B MYO5A OSBPL5
RAB10 RAB13 RAB3IP RABEP1 RABIF RP2 SCAMP1 SCAMP2 SCAMP3 SCFD1 SEC16A SORCS1 SORL1 SORT1 STEAP2 STXBP5 STXBP5L TM9SF4 VPS35L
